EIF4G3 (Homo sapiens): relations recorded in curated interaction databases

EIF4G3 interacts with ABI1 (BioGRID) [PMID 35831314]; ALDH3A2 (BioGRID) [PMID 26186194]; ANGEL1 (BioGRID) [PMID 24981860]; APEX1 (BioGRID) [PMID 28986522]; ARL10 (BioGRID) [PMID 35844135]; BAG2 (BioGRID) [PMID 33961781]; BAP1 (BioGRID) [PMID 35446349]; BCAT1 (BioGRID) [PMID 26186194]; BMI1 (IntAct/BioGRID) [PMID 34316702]; BTNL9 (BioGRID) [PMID 33961781]; CAMK1 (HPRD) [PMID 14507913]; CAMK2A (BioGRID) [PMID 33961781]; CCAR1 (BioGRID) [PMID 35831314]; CCT8L2 (BioGRID) [PMID 33961781]; CFTR (IntAct) [PMID 36012204]; COMTD1 (IntAct/BioGRID) [PMID 26186194, 28514442, 33961781]; CRYBG2 (BioGRID) [PMID 33961781]; CTNND1 (BioGRID) [PMID 35780119]; CTR9 (IntAct/BioGRID) [PMID 26496610]; DAZL (BioGRID) [PMID 29395067]; DDX19B (BioGRID) [PMID 35780119]; DDX42 (BioGRID) [PMID 35831314]; DDX6 (BioGRID) [PMID 35271311]; DISC1 (IntAct) [PMID 31413325]; DYRK1A (BioGRID) [PMID 30979931].
EIF4G3 interacts with EEA1 (IntAct/BioGRID) [PMID 29568061]; EFNB1 (BioGRID) [PMID 33961781]; EIF2B5 (BioGRID) [PMID 26344197]; EIF2S3 (BioGRID) [PMID 35271311]; EIF3A (BioGRID) [PMID 24981860]; EIF3B (BioGRID) [PMID 9418880, 24981860, 35271311]; EIF3C (BioGRID) [PMID 24981860]; EIF3D (BioGRID) [PMID 24981860]; EIF3E (BioGRID) [PMID 24981860]; EIF3F (BioGRID) [PMID 19615732, 24981860]; EIF3G (BioGRID) [PMID 24981860]; EIF3H (IntAct/BioGRID) [PMID 19615732, 24981860]; EIF3I (BioGRID) [PMID 24981860]; EIF3K (BioGRID) [PMID 24981860]; EIF3L (BioGRID) [PMID 24981860]; EIF3M (BioGRID) [PMID 24981860]; EIF4A1 (BIND/IntAct/BioGRID/HPRD) [PMID 9418880, 17353931, 22939629, 28514442, 29395067, 33961781 and 1 more]; EIF4A2 (IntAct/BioGRID) [PMID 17353931, 22939629, 24981860, 29395067]; EIF4E (BIND/IntAct/DIP/BioGRID/HPRD) [PMID 9418880, 20212144, 21191102, 24981860, 26186194, 26344197 and 2 more]; EIF4EBP1 (BioGRID) [PMID 24981860]; EIF4EBP2 (BioGRID) [PMID 24981860]; EIF4ENIF1 (BioGRID) [PMID 24981860]; EIF4G1 (BioGRID) [PMID 22939629, 24981860]; EIF4G2 (BioGRID) [PMID 22939629]; EPHA1 (IntAct/BioGRID) [PMID 28514442, 33961781].
EIF4G3 interacts with ESR1 (IntAct/BioGRID) [PMID 21182205, 31527615]; ESR2 (BioGRID) [PMID 29509190]; EXOSC3 (BioGRID) [PMID 35831314]; EXOSC7 (BioGRID) [PMID 35831314]; EZR (IntAct/BioGRID) [PMID 29568061]; GOPC (BioGRID) [PMID 35831314]; GPAT3 (BioGRID) [PMID 35271311]; GRWD1 (BioGRID) [PMID 29991511]; GSPT1 (BioGRID) [PMID 35271311]; GUSBP5 (BioGRID) [PMID 33961781]; HAO2 (IntAct/BioGRID) [PMID 28514442, 33961781]; HNRNPL (BioGRID) [PMID 28611215]; HSPA1L (BioGRID) [PMID 33957083]; HSPA8 (IntAct/BioGRID) [PMID 29568061]; HSPB1 (IntAct/BioGRID) [PMID 25277244]; HSPH1 (BioGRID) [PMID 35831314]; HTRA2 (IntAct/BioGRID) [PMID 31617661]; IMMP1L (IntAct/BioGRID) [PMID 31617661]; IMMP2L (IntAct/BioGRID) [PMID 31617661]; KIF23 (BioGRID) [PMID 31586073]; KPTN (IntAct/BioGRID) [PMID 26186194, 28514442, 33961781]; LGR4 (BioGRID) [PMID 24639526]; LIG4 (BioGRID) [PMID 22990118]; LIMA1 (BioGRID) [PMID 35831314]; LMBR1L (BioGRID) [PMID 31073040].
EIF4G3 interacts with LRRFIP2 (BioGRID) [PMID 35831314]; LSM3 (BioGRID) [PMID 35780119]; MKNK1 (IntAct/BioGRID/HPRD) [PMID 9878069, 21900206]; MRFAP1L1 (BioGRID) [PMID 33961781]; MSI1 (BioGRID) [PMID 33961781]; MYCN (BioGRID) [PMID 35013218]; NAA40 (BioGRID) [PMID 33916271]; NBEAL2 (IntAct) [PMID 29187380]; NCBP1 (IntAct) [PMID 15361857]; NDN (IntAct/BioGRID) [PMID 32529326]; NFATC2IP (IntAct/BioGRID) [PMID 28514442, 33961781]; NTAQ1 (IntAct/BioGRID) [PMID 28514442, 33961781]; NTRK1 (BioGRID) [PMID 25921289]; NUP43 (BioGRID) [PMID 26912792]; OCIAD1 (BioGRID) [PMID 33961781]; PABPC1 (IntAct/BioGRID/HPRD) [PMID 9857202, 26344197, 29395067]; PABPC4 (BioGRID) [PMID 26344197]; PCNT (IntAct) [PMID 35914814]; PKM (IntAct) [PMID 24606918]; PLEKHA4 (BioGRID) [PMID 31091453]; PNKD (IntAct/BioGRID) [PMID 26186194, 28514442]; PPP1R2 (BioGRID) [PMID 35831314]; PRKN (BioGRID) [PMID 35256949]; PSMB6 (BioGRID) [PMID 35780119]; PSMC3 (BioGRID) [PMID 26186194, 35831314].
EIF4G3 interacts with PSMC4 (BioGRID) [PMID 35271311, 35831314]; PSMD11 (BioGRID) [PMID 35831314]; PSPC1 (BioGRID) [PMID 35271311]; PUS7 (BioGRID) [PMID 26344197]; QPRT (IntAct/BioGRID) [PMID 26186194, 28514442, 33961781]; RBFOX2 (IntAct/BioGRID) [PMID 26186194, 28514442, 33961781]; RPL19 (BioGRID) [PMID 35271311]; RPL4 (BioGRID) [PMID 35271311]; RPS27L (BioGRID) [PMID 24981860]; RYBP (IntAct) [PMID 34316702]; SF3A2 (BioGRID) [PMID 26344197]; SHARPIN (BioGRID) [PMID 33961781]; SIGLECL1 (IntAct/BioGRID) [PMID 28514442, 33961781]; SIRT7 (BioGRID) [PMID 22586326]; SNCA (BioGRID) [PMID 36634849]; SOX2 (BioGRID) [PMID 34732716]; STAU1 (BioGRID) [PMID 36232890]; STK26 (BioGRID) [PMID 35831314]; TARDBP (BioGRID) [PMID 20020773]; TENT5A (IntAct/BioGRID) [PMID 28514442, 33961781]; TGM1 (BioGRID) [PMID 33961781]; TGM7 (BioGRID) [PMID 33961781]; TGOLN2 (BioGRID) [PMID 35696571]; THRSP (BioGRID) [PMID 33961781]; TRIM25 (BioGRID) [PMID 35780119].
EIF4G3 interacts with TRIM28 (BioGRID) [PMID 29955894]; TRIM67 (BioGRID) [PMID 36215168]; USP10 (IntAct/BioGRID) [PMID 19615732, 32382008]; UTRN (BioGRID) [PMID 35831314]; VAV2 (IntAct/BioGRID) [PMID 18654987]; VIRMA (BioGRID) [PMID 29507755]; VPS25 (BioGRID) [PMID 35780119]; VRK2 (BioGRID) [PMID 35271311]; YES1 (IntAct) [PMID 35044719]; YTHDF2 (BioGRID) [PMID 29395067]; YWHAG (IntAct/BioGRID) [PMID 36931259]; YWHAH (IntAct/BioGRID) [PMID 36931259].
EIF4G3 is in a complex with EIF4A1 (IntAct) [PMID 14681455, 17097148, 18443631, 18651095, 19239892, 29169064]; EIF4A2 (IntAct) [PMID 14681455, 17097148, 18443631, 18651095, 19239892, 29169064]; EIF4E (IntAct) [PMID 14681455, 17097148, 18651095, 19239892, 29169064].